regulation of phagocytosis, engulfment
Homo sapiens, Harmonizome dataset GO Biological Process Annotations 2015

Any process that modulates the frequency, rate or extent of the internalization of bacteria, immune complexes and other particulate matter or of an apoptotic cell by phagocytosis. (Gene Ontology, GO_0060099)

Link: http://amigo.geneontology.org/amigo/term/GO:0060099
Set type: biological process

Genes (8):
PPARG, ALOX15, ITGA2, CD300A, NCKAP1L, ABCA7, CD36, F2RL1
